GO term: 5'-3' DNA/RNA helicase activity
Species: Candida dubliniensis CD36
Database: Gene Ontology annotations
Description: Unwinding of a DNA/RNA duplex in the 5' to 3' direction, driven by ATP hydrolysis.
Identifier: GO:0033678
Synonyms: 5' to 3' DNA/RNA helicase activity; ATP-dependent 5' to 3' DNA/RNA helicase activity; ATP-dependent 5'-3' DNA/RNA helicase activity
Parent terms: is a DNA/RNA helicase activity
Aspect: molecular function
Evidence codes: IEA electronic annotation

Genes annotated directly (1):
- PIF1 (DNA helicase): enables, IEA
